pituitary adenoma 3
Homo sapiens, Alliance of Genome Resources disease annotations

A pituitary adenoma characterized by development of predominantly GH-secreting pituitary adenomas but also in some patients ACTH-secreting adenomas that has material basis in somatic mutation in the GNAS gene on chromosome 20q13.32.

Identifier: DOID:0112010
Synonyms: PITA3; pituitary adenoma 3, multiple types
Parent terms: is a pituitary adenoma
Evidence codes: IAGP association of genotype and phenotype

Associated genes (1):
- GNAS (GNAS complex locus): implicated, IAGP
